DGIdb Drug Targets 2026
Organism: Homo sapiens
Source: Harmonizome
Sets of proteins targeted by drugs by data aggregation

CD22 (ANTI-CD22 CAR T CELLS PREPARATION)
MAPK14 (TA-5493)
MAPK3, MAPK1 (PESUDOGINSENOSIDE RP1 METHYL ESTER)
CD40 (CD40 LIGAND)
KLK2 (PEPTIDE KLK2B(C1))
CASP5, CASP1 (URACIL 20)
GABRA3, GABRA5, GABRA2, GABRA1 (Α3IA)
PPARD, PPARA, USP1, CYP2C9, VDR, NFE2L2 ({4-[3-(4-ACETYL-3-HYDROXY-2-PROPYLPHENOXY)PROPOXY]PHENOXY}ACETIC ACID)
STING1 (COMPOUND 40 [PMID: 33470814])
GLP2R (TEDUGLUTIDE; A 33-membered polypeptide consisting of His, Gly, Asp, Gly, Ser, Phe, Ser, Asp, Glu, Met, Asn, Thr, Ile, Leu, Asp, Asn, Leu, Ala, Ala, Arg, Asp, Phe, Ile, Asn, Trp, Leu, Ile, Gln, Thr, Lys, Ile, Thr and Asp residues joined in sequence. A glucagon-like peptide-2 receptor agonist used for the treatment of short-bowel syndrome. (Chemical Entities of Biological Interest Ontology, CHEBI_72305))
P2RX7 (POLYMYXIN B SULFATE)
SSTR4, SSTR1, SSTR3, SSTR5, SSTR2 ([125I]TYR10-CST14)
MMP7, MMP8, MMP13, MMP1, MRPL36, RPSA (DOXYCYCLINE MONOHYDRATE)
CBL, MET, MAPK14 (SU11274)
RXRA, KAT2A (SDX-101)
FSHR (FOLLITROPIN)
CDK9 (CDK9 PROTAC C3)
LSS (COMPOUND 6 [PMID: 22533316])
CXCR4 (ISOTHIOUREA-1T)
CYP1A2, CYP3A4 ((S)-PINACIDIL)
FGFR4 (FGF-19)
TOP1 ((S)-DRF-1042)
UGT1A1, SOD2, SLCO1B3, SLCO1B1, HSD17B10, MAPT (BILIRUBIN; A member of the class of biladienes that is a linear tetrapyrrole, product of heme degradation. It is produced in the reticuloendothelial system by the reduction of biliverdin and transported to the liver as a complex with serum albumin. (Chemical Entities of Biological Interest Ontology, CHEBI_16990))
NOS2 (ALT-2074)
INSR (METFORMIN GLYCINATE)
KRAS (MUC1-TARGETED PEPTIDE GO-203-2C)
MET, EGFR (ANTI-MET/EGFR MONOCLONAL ANTIBODY LY3164530)
RXFP4 (MINIMISED INSL5 ANALOGUE 7)
CCKBR (GASTRIN-71)
MCHR1 ([125I]MCH (HUMAN, MOUSE, RAT))
